Organism: Mus musculus
Source: miEAA, miRWalk GO mature

microRNAs (28):
- mmu-miR-9-5p
- mmu-miR-15a-5p
- mmu-miR-181a-1-3p
- mmu-miR-449a-5p
- mmu-miR-541-5p
- mmu-miR-93-5p
- mmu-miR-16-5p
- mmu-miR-210-3p
- mmu-miR-27a-3p
- mmu-miR-150-5p
- mmu-miR-30e-5p
- mmu-miR-181a-5p
- mmu-miR-34a-5p
- mmu-miR-106b-5p
- mmu-miR-497a-5p
- mmu-miR-20b-5p
- mmu-miR-195a-5p
- mmu-miR-758-3p
- mmu-miR-17-5p
- mmu-miR-34c-5p
- mmu-miR-190a-5p
- mmu-miR-20a-5p
- mmu-miR-136-5p
- mmu-miR-30a-5p
- mmu-miR-503-5p
- mmu-miR-301b-3p
- mmu-miR-19b-3p
- mmu-miR-340-5p

microRNA set: GO0040007 growth
